PMC6064624-13046 2018 842 MOESM3 ESM.xls-TM 24H Vs 0H 2 Fold Up genes-Unnamed 9
Homo sapiens, Enrichr library Rummagene signatures

Study: PMC6064624
Set type: gene sets mined from supplementary tables of open-access papers
Resource: https://rummagene.com/

Labelled up (1145):
ABCC8 ABCG1 ABI3BP ACAP1 ACHE ACP2 ACRBP ACTL7A ADAM33 ADAM8 ADAMTS9 ADD3 ADGRB1 ADRA1B AFAP1L2 AFDN AGER AGMAT AGR2 AHNAK AHSG AHSP AKAP6 AKR1B10 AKR1B15
ALAS2 ALDH1L2 ALDH3B1 ALDH4A1 ALDH5A1 ALDH6A1 ALG2 ALOX15 ALS2CL AMACR AMIGO2 AMT AMY1A AMY1B AMY1C AMY2A AMY2B ANGPTL1 ANKRA2 ANKRD11 ANKRD22 ANKRD29 ANKRD42 ANO2 ANO9
ANXA2 ANXA2P2 AOX1 APLF APOD AQP1 ARAP2 ARC AREG AREL1 ARHGAP25 ARHGAP8 ARHGAP9 ARHGEF2 ARHGEF5 ARHGEF6 ARID1B ARMC12 ARMC2 ARPP21 ASF1A ASGR2 ASIC2 ASNS ASS1
ATF3 ATF4 ATF7IP2 ATL1 ATOH7 ATP2A2 ATP6V0A2 ATRN AVIL AZGP1 AZI2 B3GALT2 BACH1 BBC3 BBOF1 BBS1 BCAN BCAR1 BCKDHB BCL11A BCL2 BCL2L11 BCL2L14 BCL7A BEST1
BEX1 BEX2 BHLHA15 BICRA BIK BMP7 BMP8A BMP8B BRSK2 BSN BSPRY C1QTNF5 C2CD4C C4BPA C5AR1 C5AR2 C7 CABP5 CACNA1B CACNA1S CACNA2D4 CACNB3 CACNG4 CACNG5 CACNG8
CADM2 CALCA CALCOCO1 CALCOCO2 CALR CAMTA1 CANX CAPN13 CAPN9 CAPNS2 CARF CARS1 CASP14 CASQ1 CATSPER4 CAV3 CBLB CBS CCDC177 CCDC191 CCDC24 CCL18 CCL3 CCL3L1 CCL3L3
CCN2 CCPG1 CD163 CD19 CD300E CD5 CD55 CD6 CD79B CD80 CD8A CD93 CD96 CDC42EP1 CDH10 CDH15 CDH19 CDH2 CDK18 CDK2AP2 CDK5R2 CDKN2A CDNF CEBPA CEBPB
CEBPE CEBPG CEP104 CETN2 CFAP263 CFAP91 CGA CGB1 CGB2 CGB3 CGB5 CGB7 CGB8 CHAT CHCHD5 CHL1 CHRM4 CHRNA1 CHRNB2 CIRBP CISH CLASRP CLBA1 CLCF1 CLCNKA
CLCNKB CLDN14 CLEC10A CLEC4F CLGN CLIC4 CLK4 CLRN1 CNIH2 CNKSR1 CNN3 CNR2 CNST CNTN4 CNTNAP5 COG3 COL11A1 COL13A1 COL15A1 COL19A1 COL26A1 COL6A2 COMP COX4I2 COX6A1
CPA4 CPLANE2 CPNE6 CRABP1 CRADD CRCT1 CREG1 CRELD1 CRHR2 CRMP1 CROCC CRYGA CSAD CSH1 CSH2 CSHL1 CSRP1 CSTA CTAGE1 CTAGE15 CTAGE4 CTAGE6 CTAGE8 CTAGE9 CTH
CTNNA3 CTRC CTSO CXCL1 CXCL2 CXCL3 CYBA CYLD CYP1A2 CYP3A43 CYP3A5 CYP4V2 DAPP1 DCST2 DDIT3 DDIT4 DDOST DDR2 DERL2 DERL3 DHDH DHFR DHFR2 DIO2 DKK1
DKK3 DLG3 DMAC1 DMRTA1 DMRTB1 DNAAF4 DNAH7 DNAJB11 DNAJB4 DNAJB9 DNAJC10 DNAJC3 DNAJC6 DNER DPP9 DPYD DPYSL2 DRC9 DRP2 DTX1 DUOX2 EAF1 ECM2 EDA2R EDEM1
EDIL3 EEF2KMT EFEMP2 EFHC1 EGFL8 EGR1 EGR2 EGR3 EGR4 EID3 EIF2S3 EIF2S3B ELF1 ELOVL4 EMX1 ENTPD7 EOGT EPB41L4B EPB42 EPHB6 EPHX2 EPN3 EPPK1 ERAP1 ERBB2
ERBB3 ERLEC1 ERLIN2 ERMAP ERO1B ERP44 ERRFI1 ESM1 ESYT1 EVC EVPL EXOSC6 F11 F8 FAM135A FAM161B FAM171A1 FAM3B FAM86B1 FAM86B2 FASLG FBLIM1 FBXL17 FBXO17 FBXO4
FBXO40 FES FFAR4 FGF1 FGF4 FGF8 FGFBP1 FGFR2 FGFRL1 FICD FKBP11 FLI1 FLRT2 FLRT3 FLT1 FN3K FNDC3B FOXA2 FOXD4 FOXD4L1 FOXD4L3 FOXD4L4 FOXD4L5 FOXD4L6 FOXP2
FRAS1 FTH1 FTH1P19 FTHL17 FUT1 FUT7 FYRD1 GABRP GAD1 GADD45A GAL GAS2 GATM GCC1 GDAP1L1 GDF2 GFI1B GFPT1 GGA1 GH1 GH2 GHRHR GHSR GIMAP6 GJA8
GJB3 GLIS1 GLRB GNG13 GNG3 GOLM2 GOLT1A GOLT1B GOT1 GPATCH2L GPC2 GPD1 GPHA2 GPR119 GPR173 GPR25 GPR31 GPR34 GPR37L1 GPR45 GPR50 GPRASP1 GPRC5D GPSM1 GPT2
GPX2 GRB7 GRID2 GRIK2 GRIN2A GRM5 GSDMC GSTA1 GSTA2 GSTA3 GSTA5 GTF2IRD2 GTF2IRD2B GTPBP2 GUCY1A1 H6PD HAMP HAND1 HAP1 HCAR2 HCAR3 HCK HCLS1 HDAC9 HDGFL1
HERPUD1 HFE HHEX HHIPL1 HIC1 HIF3A HKDC1 HLA-DQA1 HLA-DQA2 HNF1B HNF4A HOXB8 HOXB9 HOXD3 HRC HRG HRK HSD17B12 HSPA13 HSPA5 HTRA3 HYOU1 IAPP ICAM5 IDH1
IDNK IFNA1 IFNA10 IFNA13 IFNA14 IFNA16 IFNA17 IFNA2 IFNA21 IFNA4 IFNA5 IFNA6 IFNA7 IFNA8 IFNL1 IFNL2 IFNL3 IFRD1 IFT27 IGDCC3 IGFBP1 IGFBP3 IL11 IL18BP IL19
IL1RAPL2 IL1RN IL20RB IL21R IL24 IL2RB IL6ST INHA INHBE INSL3 IQSEC1 ISLR ISM2 IZUMO4 JDP2 KCNE1 KCNE5 KCNG1 KCNJ12 KCNJ18 KCNK15 KCNK3 KCNK9 KCNQ3 KCNV2
KCTD16 KIAA1614 KIF1A KIF21B KIF5A KIF9 KLF4 KLF5 KLF8 KLHDC1 KLHL18 KLHL2 KLHL3 KLHL32 KLHL4 KLK1 KLK5 KMO KMT2C KRT13 KRT86 KRTAP3-1 KRTAP4-11 KRTAP4-12 KRTAP4-6
KRTAP4-7 KRTAP5-10 KRTAP5-2 KRTAP5-4 KRTAP5-7 KRTAP5-8 KYNU L3MBTL2 LAIR1 LAIR2 LAMA1 LAMP5 LAPTM5 LARP1B LARP6 LAT2 LCLAT1 LCN8 LCORL LEPR LGALS12 LGALS7 LGALS7B LGALS9 LGALS9B
LGALS9C LHB LLGL1 LMAN1 LMBRD2 LMO2 LMO4 LMOD1 LNX1 LOX LOXL3 LOXL4 LRP10 LRRC15 LTB4R LTK LURAP1L LY6G5C LY6G6F LYL1 LYPD3 LZTFL1 MACROH2A2 MAGEB1 MAGEB2
MAGEB4 MANF MAP1LC3B MAP1LC3B2 MAP2 MAP2K7 MAP3K7CL MAP7 MAPK8 MAPK8IP3 MARVELD2 MASP2 MATN2 MATN4 MBNL2 MBNL3 MBOAT7 MCF2L MCFD2 MCL1 METTL27 MEX3B MFAP2 MFRP MIA2
MICAL2 MINPP1 MIOX MIS12 MMP1 MMP19 MMP2 MOSMO MOSPD2 MPEG1 MPL MROH7 MS4A7 MSC MST1 MST1L MSTO1 MT3 MTCL2 MTHFD2 MUC3A MUC3B MUC5AC MUSK MX1
MX2 MXD4 MYF6 MYH14 MYO1F MYRF N4BP2L1 NANOG NANOGP1 NANOGP8 NAT1 NAT2 NAV2 NCOA7 NDRG1 NEB NECTIN3 NEFM NEK1 NEK3 NEU4 NEURL2 NF2 NFATC4 NGFR
NIBAN3 NID1 NKX2-3 NLRC5 NLRP1 NME5 NMRK1 NOS1 NOX1 NOX4 NOXA1 NPC1L1 NPHS2 NPY NPY1R NR0B2 NR1D2 NR4A2 NR5A2 NRIP2 NRP1 NSG2 NT5E NTSR1 NUCB2
NXF3 NXPE2 NYX OGT OLFML2B OPA3 OPN1LW OPN1MW OPN1MW2 OPN1MW3 OR10J1 OR11A1 OR12D3 OR1D2 OR1D4 OR1D5 OR2A4 OR2A7 OR2W1 OR3A1 OR3A3 OR51G1 OR52K1 OR52K2 OR5A1
OR5AP2 OR5L1 OR5L2 OR5P2 OR5V1 OR7A10 OR7A17 OR8D2 OR8U1 OR8U9 OS9 OSCAR OSTC OTUD1 P2RX1 P2RY13 P4HA2 P4HB PABPC1L PALD1 PALM PALMD PANX3 PAPSS2 PARD6B
PARM1 PARP11 PAX8 PBLD PCBD2 PCDH1 PCDH9 PCDHGA2 PCDHGA7 PCDHGC5 PCK2 PCNX2 PCNX3 PDCD6 PDE1C PDE4DIP PDGFA PDGFB PDIA2 PDIA3 PDIA4 PDIA6 PEX2 PEX6 PFN4
PGC PGM3 PGS1 PHGDH PHLDA1 PIK3R5 PIP4K2C PJA2 PKLR PKP2 PLA2G12B PLA2G4D PLAAT1 PLAC8 PLAT PLCL1 PLEKHA3 PLG PLPP5 PLSCR4 PLXNB3 PMAIP1 PMEPA1 PON3 POU6F2
PPCS PPIB PPM1M PPP1R3F PRDM11 PRDM12 PRDM8 PRDX3 PREPL PRIMA1 PRKAB2 PRKACB PRM1 PRPF18 PRPH PRSS16 PSAT1 PSPH PTGER1 PTGER3 PTGIR PTGS2 PTPDC1 PTPRN PTX3
PYCR1 RAB40A RAB40AL RAB40B RAB4B RABL2A RABL2B RAPSN RASD2 RASGRP4 RAX RCAN1 RCC1 REEP3 REG1A REG1B RETNLB RFTN2 RHBDF1 RHCE RHD RHOF RHOV RIMS4 RIOK3
RIPPLY3 RNASE4 RNF125 RNF13 RNF41 ROBO3 ROBO4 ROPN1L RPL19 RPL22 RPL23 RPL28 RPL3L RPS6KL1 RRH RSRP1 RTN3 RWDD2A S1PR3 SAA4 SARAF SBK1 SCARF2 SCG3 SCG5
SCIMP SCN3B SCN9A SCRG1 SCRN3 SDF2L1 SDK1 SDK2 SDS SEC11C SEC61A2 SEC63 SECTM1 SEL1L SELENOS SEMA3C SEMA6C SERP1 SERP2 SERPINA1 SERPINA6 SERPINB8 SERPIND1 SERPINI1 SESN2
SET SETSIP SGPL1 SGPP1 SH3BGR SH3YL1 SHC1 SIX6 SLC13A3 SLC14A2 SLC16A13 SLC16A4 SLC16A9 SLC17A2 SLC17A3 SLC17A7 SLC1A4 SLC1A5 SLC20A1 SLC22A12 SLC22A15 SLC22A4 SLC23A3 SLC25A47 SLC26A1
SLC26A7 SLC29A3 SLC2A10 SLC2A5 SLC30A2 SLC30A5 SLC31A1 SLC33A1 SLC35A1 SLC35B1 SLC39A14 SLC3A2 SLC43A2 SLC6A13 SLC6A15 SLC6A16 SLC7A1 SLC7A11 SLC8A3 SLC9A9 SLIT3 SLITRK2 SLITRK6 SLPI SMG1
SMIM11 SMR3A SMYD1 SNRPB2 SNX20 SOCS1 SOFU1 SOX17 SOX30 SPACA9 SPATA22 SPATS1 SPDYA SPINT2 SPRN SPRR1B SPRR2A SPRR2B SPRR2D SPRR2E SPRR2F SPRR2G SPRY4 SPTBN4 SPTBN5
SSH2 SSR1 SSTR4 ST3GAL3 ST7L ST8SIA2 STAR STEAP3 STK32C STK38L SUCLA2 SULT4A1 SUMF2 SUN2 SUN5 SVEP1 SYNE1 SYNGR1 SYT11 SYTL1 SYVN1 TAAR2 TAC3 TAFA3 TAGLN3
TARS3 TAS2R10 TAS2R13 TAS2R19 TAS2R20 TAS2R30 TAS2R31 TAS2R33 TAS2R36 TAS2R40 TAS2R43 TAS2R45 TAS2R46 TAS2R50 TAT TBC1D32 TBC1D8 TCEA1 TEF TESMIN TFE3 TGFA TGM2 THBS2 THPO
TIAM1 TICAM2 TIGD4 TLE6 TLK1 TLL1 TLR3 TLR5 TMED2 TMED7 TMED7-TICAM2 TMEM200A TMEM35A TMEM38A TMEM39A TMEM41B TMEM47 TMEM50B TMEM52 TMEM61 TMEM8B TMOD2 TMPRSS13 TMPRSS4 TNFRSF18
TNFRSF19 TNNC2 TNP2 TOGARAM1 TOR2A TP53 TP53I11 TRAM1 TRAPPC6B TREML2 TRIB3 TRIM23 TRIM68 TRIM69 TRIM9 TRPV1 TSC22D2 TSGA10 TSHB TSLP TSPAN32 TSPEAR TSPYL1 TSPYL2 TSPYL6
TTC14 TTC17 TTC21B TTLL3 TTYH1 TUBE1 TVP23B TVP23C TVP23C-CDRT4 TXNDC11 UBXN10 UGGT2 UGT2A1 UNC13A UNC5C UNC93A USH1C USP38 USP6NL VEGFA VPREB3 VWA7 WARS1 WDR19 WFDC9
WNK4 WNT1 WNT9B WSB1 XBP1 XIRP2 XPOT YIPF5 YIPF6 YPEL2 ZBTB26 ZBTB47 ZCCHC24 ZCCHC7 ZCWPW1 ZDHHC11 ZDHHC11B ZDHHC21 ZFHX2 ZMYND12 ZNF112 ZNF117 ZNF189 ZNF365 ZNF469
ZNF488 ZNF490 ZNF582 ZNF595 ZNF606 ZNF641 ZNF708 ZNF711 ZNF716 ZNF718 ZNF726 ZNF728 ZNF732 ZNF880 ZNF90 ZSCAN10 ZSCAN18 ZSWIM5 ZXDA ZXDB
